Organism: Homo sapiens
Source: DisGeNET, all sources
Class: Finding

Score 0.1 to 0.3 (97):
BRAF, CD19, MS4A1, CD81, CR2, CSF2RA, CSF2RB, CTNS, CTNNB1, DYRK1A, ECE1, EDN3, EDNRB, ELN, ENG, ERCC1, BPTF, FGFR1, FLII, GDNF, GRIN2B, GTF2I, HADHA, HADHB, HRAS,
SP110, SNHG14, JAK3, KRAS, LIMK1, LTC4S, NDN, NFKB1, NFKB2, NRTN, OAS1, PEX6, POLA1, PRKCD, MAP2K1, MAP2K2, PSMD12, PTPN11, PURA, PYGL, RAF1, RET, RFC2, SCN8A, SNRPN,
SON, TK2, UBA1, SLC35A2, CLIP2, WNT2B, MKRN3, TNFSF12, HERC2, BAZ1B, COPB2, TRIP12, COG1, RECQL4, GTF2IRD1, MKRN3-AS1, SLC25A13, CD96, SEMA3C, DEAF1, RAI1, IQSEC2, TNFRSF13B, NPAP1, COG4,
SETBP1, TBL2, ICOS, PSAT1, FOXP3, MLXIPL, MAGEL2, MCCC1, KIF15, MCCC2, SLC39A8, ITCH, COG8, NACC1, TNFRSF13C, PWAR1, VPS13B, SEMA3D, UNC80, SNORD115-1, PWRN1, SNORD116-1

Disease: Failure to thrive in infancy
UMLS: C1867873
